MAPK14
Homo sapiens, Harmonizome dataset KEA Substrates of Kinases

mitogen-activated protein kinase 14. The protein encoded by this gene is a member of the MAP kinase family. MAP kinases act as an integration point for multiple biochemical signals, and are involved in a wide variety of cellular processes such as proliferation, differentiation, transcription regulation and development. This kinase is activated by various environmental stresses and proinflammatory cytokines. The activation requires its phosphorylation by MAP kinase kinases (MKKs), or its autophosphorylation triggered by the interaction of MAP3K7IP1/TAB1 protein with this kinase. The substrates of this kinase include transcription regulator ATF2, MEF2C, and MAX, cell cycle regulator CDC25B, and tumor suppressor p53, which suggest the roles of this kinase in stress related transcription and cell cycle regulation, as well as in genotoxic stress response. Four alternatively spliced transcript variants of this gene encoding distinct isoforms have been reported. [provided by RefSeq, Jul 2008] (NCBI Entrez Gene Database, 1432)

Link: http://www.ncbi.nlm.nih.gov/gene/1432
Set type: kinase
Association: substrate-kinase associations from low-throughput or high-throughput phosphoproteomics data
Measurement: association by data aggregation

Genes (453):
COPA, BAG6, FGFR1, PKP4, PXN, STAT4, STAT1, SMARCAD1, RPS27, FLNA, TLE3, PITPNM1, JDP2, CCNK, KIF2A, SCAF11, RBL1, FPR1, ARID4B, SNAP91, CDC27, MYCN, XBP1, TRAF6, DDIT3,
JPH1, ATRX, ANLN, ZFP36, ETV6, GRB10, HDLBP, XPA, CUX1, FOXO3, MAPKAPK5, PRKCE, LIG1, PTBP2, EP400, HMGN1, PRDX6, PCDH7, DMTN, EEF2K, ZMYND8, GTF2F1, NOXA1, STAT3, FANCD2,
PHF12, BAD, FOS, UBA1, DAXX, HELZ2, DHX9, RPS6KC1, TH, THOC1, SON, HNRNPDL, BRD2, EIF3B, PALM, USP10, AGAP2, JUNB, PSEN1, BCL2, ATF2, SIAH2, GRK2, EIF2S1, MAP1A,
JUN, LIMK1, PHF3, CNOT3, BIN1, CDC6, NEFH, YWHAB, RPTOR, MGMT, PIP4K2B, SNTA1, NUP98, NUP153, SOS1, RAB4A, MAP2K3, TWIST1, UBE2A, IRS2, MED1, RB1, UNC13B, CHD3, AP3D1,
KIF11, MAFA, AHNAK, ZNF335, EIF2AK2, EWSR1, PRKCB, ETS2, GJA1, LCP2, ZBTB40, RUNX1, GADD45A, TERF2, TSC1, MBP, STUB1, GAP43, AR, ATR, H3C1, SMTN, RANGAP1, STMN2, SIT1,
CENPE, CCNE1, MEF2B, HIVEP1, PPARGC1A, ELAVL1, H1-5, PLEKHA6, ARHGEF12, MAPK8IP1, CHAF1B, SLCO4A1, PDX1, AXIN1, SORBS3, RPS6KA4, DYNC1LI1, SRRM1, MAP2, PSIP1, ERCC5, VDAC1, SNAPC4, KDM2B, SPIB,
FOXM1, GATAD2A, EZH2, PDLIM4, NFATC1, SLC20A1, TPX2, MYF6, RPA2, NEUROD1, RELA, SPAG9, THOC2, CSNK2B, PCIF1, ARHGAP12, RPS6KA5, IRS1, DDX42, ATXN2L, CHTF18, MSH6, SREBF1, ZNHIT1, MTA1,
RRBP1, KMT2A, NCOA3, HOMEZ, PACS1, ARRB1, MYL4, MECP2, STK10, DLGAP5, MKNK1, BAG3, GIGYF2, CLASP2, ELK3, HNRNPD, GTF3C1, TACC3, AGPS, SP7, TAB1, KDM3A, NR5A1, BCL9, NOTCH2,
RBSN, YLPM1, MYB, SMAD3, ASPH, SLC6A4, EGFR, SRSF2, PPARA, KCNB1, IER3, PHF21A, PPP1R9A, ZFPM1, MAPK1, EPRS1, KRT8, EVPL, CCND2, PCLO, PPARG, FKBP5, NCOA2, KCNE1, NELFA,
CRYAB, FNBP4, IFNAR2, MN1, MKI67, ANK1, KDM5A, DLX5, CDC25C, SGK1, ETS1, ARFGAP1, EXO1, PLXNA2, PGRMC1, CSNK1E, MAP4, MITF, NCOR1, NCF1, MATR3, LIPE, ATN1, SMAD9, RET,
LAD1, RARA, RUNX2, MAPK4, BCR, AFDN, NUCLEOLIN, SLC9A1, UBTF, ID2, CDKN1B, CDKN1A, SAP30, SF1, RIMS1, TCEA1, EPS15, ARHGAP33, LBR, SENP6, BAZ1B, TJP1, EIF4ENIF1, MAPKAPK2, GATAD2B,
SIPA1, USF1, GSE1, IWS1, E2F1, UNG, PTPN7, PPFIA1, USP19, RBMXL2, MAOA, BCL2L1, CDC25B, BRD4, XPO6, STMN1, AKT1S1, WEE1, SMARCA5, BAZ2A, RAVER1, GLCCI1, ZBTB7A, NFRKB, YBX3,
S100A9, CDK4, AKT1, MAPK14, KCTD16, ILF3, PRP4K, RCAN1, TP53, PCM1, HSPB1, FMN2, NCAM1, BTG2, PAK6, NFATC4, STX7, DLG4, MAP2K6, NCOA1, FIP1L1, RPS6KB1, EEA1, RARG, SRSF7,
RANBP2, NCAPD3, DAB2, TCOF1, HBP1, TJP2, SRRM2, POLR2A, PSMD1, SIRT1, SSH1, CHD4, MYBL2, DLGAP1, OTUD7B, FEN1, SHC1, EMSY, DAGLA, IKBKB, CDK12, ELK1, TRERF1, EIF4EBP1, SUPT20H,
SKIC2, MYO5A, EIF5B, LARP4, TCF3, CANX, PPP1R1A, LAT, BIRC5, STXBP1, KHSRP, ZC3HC1, POLR1G, PAPOLG, SMARCC1, CARD14, NR2F6, FOXO1, DOCK7, CTR9, TLN2, RBL2, HNF4A, NOC2L, SCFD1,
SNW1, CCND3, TKT, JUND, TAF3, H3-3B, MZF1, ACLY, ACIN1, SCAF4, SCN8A, SPEN, CALD1, SPTBN1, POLA1, GABBR2, GTF2IRD1, MEF2C, CDKN1C, PCF11, RPS6KA1, BCL7C, NOL3, SQSTM1, KHDRBS1,
HSF1, THRAP3, SEPTIN9, TRA2B, GBF1, TAF2, DDX5, PLAA, SLC4A10, RANBP10, PRRC2A, IDH3G, SRSF5, PLCB1, MAX, CREB1, PEPD, F3, ESR1, CASP8, CASP9, HSPA5, TERF2IP, SIN3A, CDX2,
CASP3, POLA2, TAF6, HSPB8, MEF2A, EPB41L2, NOLC1, NR3C1, CBFA2T2, ADAM17, LMO7, CSTF2T, PAK1, PPP1CB, BCAS1, CKAP5, ZNF148, MYC, CSNK2A1, G3BP2, MKNK2, UBQLN2, EPB41L1, PLA2G4A, BCL2L11,
PTPN1, CLTC, KANSL1
